microRNA set: secretory granule localization (GO:0032252)
Species: Mus musculus
Database: miEAA, GO Annotations indirect mature

microRNAs (27):
- mmu-miR-124-3p
- mmu-miR-141-3p
- mmu-miR-155-5p
- mmu-miR-15a-5p
- mmu-miR-17-5p
- mmu-miR-181a-5p
- mmu-miR-185-5p
- mmu-miR-19b-3p
- mmu-miR-200a-3p
- mmu-miR-210-3p
- mmu-miR-290a-5p
- mmu-miR-292a-5p
- mmu-miR-297a-5p
- mmu-miR-3087-3p
- mmu-miR-340-5p
- mmu-miR-344d-3p
- mmu-miR-344e-3p
- mmu-miR-3473a
- mmu-miR-34b-5p
- mmu-miR-362-5p
- mmu-miR-410-3p
- mmu-miR-466f-3p
- mmu-miR-703
- mmu-miR-741-3p
- mmu-miR-758-3p
- mmu-miR-882
- mmu-miR-9-5p
